Organism: Homo sapiens
Source: Enrichr library PFOCR Pathways 2023
Set type: genes read from a pathway figure of a published paper
Resource: https://pfocr.wikipathways.org/

Genes (25):
- AGK (acylglycerol kinase)
- ALDH2 (aldehyde dehydrogenase 2 family member)
- ALDOA (aldolase, fructose-bisphosphate A)
- BPGM (bisphosphoglycerate mutase)
- CBR3 (carbonyl reductase 3)
- DGKD (diacylglycerol kinase delta)
- DGKI (diacylglycerol kinase iota)
- ENO2 (enolase 2)
- ENO3 (enolase 3)
- FBP1 (fructose-bisphosphatase 1)
- G6PD (glucose-6-phosphate dehydrogenase)
- G6PDX
- GPAT2 (glycerol-3-phosphate acyltransferase 2, mitochondrial)
- GPI (glucose-6-phosphate isomerase)
- GPX8 (glutathione peroxidase 8 (putative))
- LPL (lipoprotein lipase)
- PGAM2 (phosphoglycerate mutase 2)
- PGD (phosphogluconate dehydrogenase)
- PIGQ (phosphatidylinositol glycan anchor biosynthesis class Q)
- PKM (pyruvate kinase M1/2)
- PNLIP (pancreatic lipase)
- PRXL2B (peroxiredoxin like 2B)
- PTGDS (prostaglandin D2 synthase)
- PTGES (prostaglandin E synthase)
- TKT (transketolase)

Gene set: PMC4770763 F3
Study: PMC4770763
